Disease: neurofibromatosis 1
Species: Rattus norvegicus
Database: Rat Genome Database disease ontology annotations
Description: A neurofibromatosis characterized by multiple cafe-au-lait macules, skin fold freckling, neurofibromas, optic gliomas, Lisch nodules or choroidal abnormalities in the eye, or a specific bone abnormality that has material basis in the NF1 gene on chromosome 17q11.2. Bone abnormalities include a distinctive osseous lesion such as sphenoid dysplasia, anterolateral bowing of the tibia, or pseudarthrosis of a long bone.
Identifier: DOID:0111253
Synonyms: molluscum fibrosum; neurofibromatoses type I; neurofibromatosis I; neurofibromatosis type 1; neurofibromatosis type I; NF1
Parent terms: is a neurofibromatosis
Child terms with annotated genes: spinal neurofibromatosis (1)
Evidence codes: ISO sequence orthology; ISS sequence or structural similarity

Genes annotated directly (8):
- Slc19a3 (solute carrier family 19 member 3): ISO from ClinVar PMID:23423671
- Ext1 (exostosin glycosyltransferase 1): ISO from ClinVar PMID:10679937
- Gabbr1 (gamma-aminobutyric acid type B receptor subunit 1): ISO from ClinVar PMID:25741868
- Nf1 (neurofibromin 1): ISO from OMIM; ISO from ClinVar PMID:10076878; ISO PMID:10591653; 26 more
- Spred1 (sprouty-related, EVH1 domain containing 1): ISO from CTD PMID:17704776; ISO from ClinVar PMID:17704776
- Vegfa (vascular endothelial growth factor A): ISO PMID:12930297
- Bglap (bone gamma-carboxyglutamate protein): ISO PMID:22120694
- Notch1 (notch receptor 1): ISO from ClinVar PMID:25741868

Genes annotated directly: ISO from ClinVar (6):
- Arid1b (AT-rich interaction domain 1B)
- Brpf1 (bromodomain and PHD finger containing, 1)
- Dcaf8 (DDB1 and CUL4 associated factor 8)
- Nf2 (NF2, moesin-ezrin-radixin like (MERLIN) tumor suppressor)
- Rora (RAR-related orphan receptor A)
- Tlk2 (tousled-like kinase 2)
